Organism: Mus musculus
Source: miEAA, miRTarBase mature

microRNAs (5):
mmu-miR-495-3p mmu-miR-340-5p mmu-miR-1192 mmu-miR-223-3p mmu-miR-3065-5p

microRNA set: Zfp619
